socs4
Homo sapiens, Harmonizome dataset GeneRIF Biological Term Annotations

suppressor of cytokine signaling 4. The protein encoded by this gene contains a SH2 domain and a SOCS BOX domain. The protein thus belongs to the suppressor of cytokine signaling (SOCS), also known as STAT-induced STAT inhibitor (SSI), protein family. SOCS family members are known to be cytokine-inducible negative regulators of cytokine signaling. Two alternatively spliced transcript variants encoding the same protein have been found for this gene. [provided by RefSeq, Jul 2008] (NCBI Entrez Gene Database, 122809)

Set type: biological term
Association: gene-biological term associations from literature-supported statements describing functions of genes
Measurement: association by literature curation

Genes (2):
- SOCS4 (suppressor of cytokine signaling 4)
- SOCS5 (suppressor of cytokine signaling 5)
